Organism: Homo sapiens
Source: Harmonizome dataset GeneRIF Biological Term Annotations
Set type: biological term
Association: gene-biological term associations from literature-supported statements describing functions of genes
Measurement: association by literature curation

Genes (66):
MYC, NGDN, PABPC1, PARN, SRSF3, MAZ, TUT4, HOXA13, MTPAP, EIF3E, TRNT1, F2, EIF4G1, WAS, CNOT6L, TUT7, DDX1, VDR, PABPC1L, TERT, SUPV3L1, NFX1, TNRC6A, HBG2, HNRNPA2B1,
ZFP36, CSTF2, TUBB3, HNRNPA1, CPSF6, CPEB1, PAIP1, MC1R, XRN2, LARP1, ANAPC5, ARX, CNBP, MPZ, NUDT21, TSHR, ZC3H14, PCF11, ELAVL4, GSPT1, TENT2, SRSF7, PABPC4, NPM1, CNOT8,
PDE12, EGFR, FLT1, PABPC1P2, TP53, KDM5C, ELN, ELL2, RNF111, ALYREF, RNU1-4, TUT1, SRSF1, SSB, RASD1, MIF4GD

Gene set: polya
